Organism: Danio rerio
Source: Alliance of Genome Resources disease annotations
Evidence codes: IEA electronic annotation

Associated genes (4):
- hbl2 (hexose-binding lectin 2): marker via orthology, IEA based on MBL2 (Hsa)
- hbl4 (hexose-binding lectin 4): marker via orthology, IEA based on MBL2 (Hsa)
- mbl2 (mannose binding lectin 2): marker via orthology, IEA based on MBL2 (Hsa)
- hbl1 (hexose-binding lectin 1): marker via orthology, IEA based on MBL2 (Hsa)

Disease: coccidioidomycosis
A primary systemic mycosis that results in systemic fungal infection, has material basis in Coccidioides immitis, transmitted by airborne spores and has symptom conjunctivitis, has symptom arthritis, has symptom chest pain and results in formation of skin nodules.
Identifier: DOID:13450
Synonyms: Coccidioides immitis Infection; Coccidioides immitis infections; Coccidioidomycoses; primary extrapulmonary coccidioidomycosis; San Joaquin Valley Fever; Valley Fever
Parent terms: is a primary systemic mycosis
